maturation of SSU-rRNA
Nakaseomyces glabratus CBS 138, Gene Ontology annotations

Any process involved in the maturation of a precursor Small SubUnit (SSU) ribosomal RNA (rRNA) molecule into a mature SSU-rRNA molecule.

Identifier: GO:0030490
Synonyms: SSU-rRNA maturation
Parent terms: is a rRNA processing; part of ribosomal small subunit biogenesis
Child terms with annotated genes: maturation of SSU-rRNA from tricistronic rRNA transcript (SSU-rRNA, 5.8S rRNA, LSU-rRNA) (3); rRNA acetylation involved in maturation of SSU-rRNA (1)
Aspect: biological process
Evidence codes: IEA electronic annotation

Genes annotated directly (3):
- CAGL0K02387g: acts upstream of or within, IEA
- CAGL0K06061g: acts upstream of or within, IEA
- CAGL0L04510g: acts upstream of or within, IEA

Further genes annotated to more specific terms (4):
- CAGL0D03740g
- CAGL0K05049g
- CAGL0K09614g
- CAGL0M11836g
